Disease: Familial atrial myxoma
Species: Homo sapiens
Database: Orphanet rare diseases and associated genes
Description: A rare, genetic cardiac tumor characterized by the presence of a primary, benign, gelatinous mass located in the atria and composed of primitive connective tissue cells and stroma (resembling mesenchyme) in several members of a family. Clinical presentation depends on the size, mobility and location of tumor, ranging from nonspecific and/or constitutional symptoms to sudden cardiac death, and includes dyspnea, hemoptisis, syncope, fatigue, fever, cutaneous rash, increases in venous pressure and/or peripheral edema.
Identifier: ORPHA:615
Parent terms: is a Rare cardiac tumor; is a Genetic cardiac tumor; is a Inherited cancer-predisposing syndrome

Associated genes (1):
- PRKAR1A (protein kinase cAMP-dependent type I regulatory subunit alpha): disease-causing germline mutation(s), PMID:10973256
